Organism: Homo sapiens
Source: Harmonizome dataset GeneRIF Biological Term Annotations
Set type: biological term
Association: gene-biological term associations from literature-supported statements describing functions of genes
Measurement: association by literature curation

Genes (9):
NFKB1, SIAH2, PARP1, TNKS, TERF1, TERF2, TINF2, SP1, ACD

Set: tin2
